GO term: AMPylase activity
Species: Rattus norvegicus
Database: Gene Ontology annotations
Description: Catalysis of the reaction: ATP + protein = diphosphate + adenylyl-protein; mediates the addition of an adenylyl (adenosine 5'-monophosphate; AMP group) to L-serine, L-threonine, and L-tyrosine residues in target proteins.
Identifier: GO:0070733
Synonyms: adenosine monophosphate-protein transferase activity
Parent terms: is a adenylyltransferase activity
Aspect: molecular function
Evidence codes: IEA electronic annotation; ISO sequence orthology; ISS sequence or structural similarity

Genes annotated directly (2):
- Selenoo (selenoprotein O): enables, ISO
- Ficd (FIC domain protein adenylyltransferase): enables, IEA; ISS; ISO
